# cyoB/ndh/nuoB KO-2 iModulon

Organism: Escherichia coli K-12 MG1655
Source: iModulonDB, dataset precise1k
Method: independent component analysis of an RNA expression compendium
Expression variance explained: 0.10%

Member genes:
- aceE (b0114): pyruvate dehydrogenase E1 component [Nucleotide transport and metabolism]
- cyoB (b0431): cytochrome bo3 ubiquinol oxidase subunit 1 [Energy production and conversion]
- cydA (b0733): cytochrome bd-I ubiquinol oxidase subunit I [Energy production and conversion]
- ndh (b1109): NADH:quinone oxidoreductase II [Energy production and conversion]
- ycfJ (b1110): PF05433 family protein YcfJ [Function unknown]
- xisR (b1346): Rac prophage; excisionase [Function unknown]
- menF (b2265): isochorismate synthase MenF [Coenzyme transport and metabolism]
- ubiC (b4039): chorismate lyase [Coenzyme transport and metabolism]
- ubiA (b4040): 4-hydroxybenzoate octaprenyltransferase [Coenzyme transport and metabolism]

Function: cyoB/ndh/nuoB KOs
Category: Uncharacterized
